# PD128709

Organism: Homo sapiens
Source: Probes & Drugs

Targets (9):
- KIT (KIT proto-oncogene, receptor tyrosine kinase): biochemical pActivity 7.05
- KDR (kinase insert domain receptor): biochemical pActivity 5.37
- ABL1 (ABL proto-oncogene 1, non-receptor tyrosine kinase): biochemical pActivity 7.4
- PDGFRA (platelet derived growth factor receptor alpha): biochemical pActivity 7.13
- RET (ret proto-oncogene): biochemical pActivity 5.33
- HCK (HCK proto-oncogene, Src family tyrosine kinase): biochemical pActivity 6.74
- LCK (LCK proto-oncogene, Src family tyrosine kinase): biochemical pActivity 7.66; cellular pActivity 6.97
- TEK (TEK receptor tyrosine kinase): biochemical pActivity 6.0
- SRC (SRC proto-oncogene, non-receptor tyrosine kinase): biochemical pActivity 6.18
